Disease: encephalopathy-hypertrophic cardiomyopathy-renal tubular disease syndrome
Species: Homo sapiens
Database: GenCC gene-disease validity submissions
Identifier: MONDO:0013840

Genes (2):
- COQ9 (coenzyme Q9): strong (autosomal recessive, Labcorp Genetics (formerly Invitae)) PMID:19375058 PMID:23255162; definitive (autosomal recessive, G2P) PMID:19375058; supportive (autosomal recessive, Orphanet) PMID:19375058
- COQ7 (coenzyme Q7, hydroxylase): supportive (autosomal recessive, Orphanet) PMID:26084283 PMID:28409910
